# common variable immunodeficiency

Organism: Homo sapiens
Source: Harmonizome dataset DISEASES Curated Gene-Disease Association Evidence Scores
Set type: disease
Association: gene-disease associations by integrating evidence from manual literature curation
Measurement: association by literature curation

A hypogammaglobulinemia that is results in insufficient production of antibodies needed to respond to exposure of pathogens and is characterized by low Ig levels with phenotypically normal B cells that can proliferate but do not develop into Ig-producing cells. Patients with common variable immunodeficiency have marked reduction in serum levels of both immunoglobulin G (IgG) and immunoglobulin A (IgA); about half of these patients also have reduced immunoglobulin M (IgM). (Human Disease Ontology, DOID_12177)

Genes (10):
CD19, CD81, CR2, ICOS, LRBA, MS4A1, NFKB2, PRKCD, TNFRSF13B, TNFRSF13C
